Organism: Drosophila melanogaster
Source: Alliance of Genome Resources disease annotations
Evidence codes: IEA electronic annotation

Associated genes (1):
- shot (short stop): implicated via orthology, IEA based on DST (Hsa)

Disease: lethal congenital contracture syndrome 12
A lethal congenital contracture syndrome characterized by onset in utero that results in death in utero or during the perinatal period unless there is significant medical intervention, including mechanical ventilation and parenteral/ tube-feeding; however these patients also die in infancy or in the first years of life that has material basis in homozygous mutation in the dystonin gene on chromosome 6p12.
Identifier: DOID:0061268
Parent terms: is a lethal congenital contracture syndrome
